X-linked hereditary ataxia
Homo sapiens, DISEASES (Jensen lab), knowledge channel; confidence from 1 to 5

A hereditary ataxia that is characterized by X-linked inheritance.

Identifier: DOID:0050953
Parent terms: is a X-linked monogenic disease; is a hereditary ataxia
Child terms with annotated genes: fragile X-associated tremor/ataxia syndrome (1)

Genes annotated directly (1):
- FMR1 (fragile X messenger ribonucleoprotein 1): confidence 5, MedlinePlus
